Organism: Homo sapiens
Source: ChEA3 tissue library, brain
Content: genes co-expressed with the factor in samples of this tissue

Co-expressed genes (299):
ADGRB3, AKT3, EPHA6, GRIA2, FAM169A, RGPD6, LRRC7, SLC4A10, NTRK3, PEG3, HERC1, RAPGEF2, PCDH9, STXBP5, DPY19L2P1, PLCB1, CACNB4, GABRA4, ANK2, GUCY1A2, NBEA, AKAP11, RGS7BP, LRP1B, RYR2,
ARHGAP5, SCN2A, MYO5A, DGKI, CDKL5, RIMS1, ARHGAP20, LRRK2, DLG2, SYNE1, MYCBP2, PSD3, ZNF483, MCTP1, REPS2, STXBP5L, ARHGEF12, SLC8A1, TMOD2, MAP2, ATP8A1, CCSAP, FUT9, LONRF2, SGIP1,
NRXN1, ARHGAP21, CACNA1E, NALCN, GRM5, LPGAT1, FRMPD4, KCNQ3, GABRA2, BTBD8, SPTBN1, DENND4A, PJA2, PDE1A, CSRNP3, PPFIA2, LMBRD2, ZDBF2, VPS13C, FRRS1L, LYST, TRIM2, WDFY3, SCN1A, BMPR2,
SMARCA2, SYT16, PDE4DIP, CLASP2, DMXL2, CHL1, GRIA3, ANK3, CLIP4, PTPN4, HIVEP2, KCNAB1, DST, CNTN1, PCLO, PREPL, SLC24A2, WDR17, CSMD3, MAP3K5, GPRASP1, GRIN2B, ATP2B1, KCNMA1, UNC80,
ROCK2, BLTP1, KCNQ5, NRSN1, SORL1, MBNL2, GABRB2, ATRNL1, PRKACB, NEGR1, HOMER1, LRRTM2, HIPK3, UBR3, PLPPR4, ERBB4, PDP1, NFAT5, MYO9A, KPNA5, SLC7A14, WDR47, ITPR1, SECISBP2L, HECW2,
DOK6, CADM2, VPS13A, DNAJB14, PPM1A, PEX5L, RB1CC1, TTLL7, ANKRD36BP2, UNC13C, RGS7, SCN8A, SAMD12, ATP6V1A, BLOC1S6, EPS15, NR1D2, DOP1A, ZYG11B, MACF1, TAOK1, ARAP2, GLS, VPS13D, OPA1,
DNM3, ST8SIA3, KCTD16, FRY, OXR1, RABGAP1L, KIF5C, ADAM22, CNKSR2, GABRG1, SORBS1, VCPIP1, RALGAPA1, IPCEF1, ARFGEF3, STEAP2, KCNH5, RELCH, DOCK9, LNPEP, ERICH3, AJAP1, FAT3, ERC2, CYLD,
MRTFB, GRIK2, CALM1, CREG2, GRIN2A, NECAB1, ZEB2, ARHGEF9, NF1, LMO7, SLC16A7, SERINC1, PIK3R1, DLG1, TRIM23, TRHDE, LRFN5, SMG1P1, NAPG, KRT222, ATXN1, MAPK10, BRAF, UHMK1, NDST3,
FBXW7, DGKB, CACNA2D1, GDA, RAPGEF5, DOCK3, USP33, C4orf50, KCNH1, MAN1A2, GXYLT1P3, DOCK4, MATR3, AP000769.1, EIF4A2, RLIM, NEDD4, LMO3, FMN1, SLC2A13, FEM1B, SV2B, NR3C2, MIA3, PLCL1,
RTN4, PTPN11, AKAP5, ZFYVE9, SPARCL1, CPEB3, KIF1B, PPP3CA, HOOK1, MAPK1, BIRC6, GAD2, EML2, GRIA1, PPP1R9A, CCSER1, KCNB1, SLC1A2, KCNA2, KCNS2, CLVS2, DDX6, HUWE1, KCNA4, MIGA1,
ATP8A2, ZNF638, ZDHHC17, HECTD1, ZNF25, SRPK2, MEF2C, PRKCB, KIF3A, TNIK, CAMSAP2, HCN1, ASTN2, LSAMP, OGA, PRKAR1A, CPEB4, TRIM37, RORA, DCLK1, GOLGB1, KLHL24, JAKMIP1, RAB3C, CAMK4,
PAK3, SHC3, SMG1, IL1RAPL1, GABRA1, AK5, ARPP19, ACVR1C, JMY, KCNV1, DNAJC6, B3GALT2, MTMR7, AMER2, ZNF365, SACS, ZMYND11, ABCA5, MAGI2, ATP9A, NAP1L2, NCKAP1, ZDHHC23, GLRA3

Transcription factor: ZBTB11 (zinc finger and BTB domain containing 11)
